inner mitochondrial membrane organization
Danio rerio, Gene Ontology annotations

A process that is carried out at the cellular level which results in the assembly, arrangement of constituent parts, or disassembly of the mitochondrial inner membrane.

Identifier: GO:0007007
Synonyms: inner mitochondrial membrane organisation; mitochondrial inner membrane organization
Parent terms: is a mitochondrial membrane organization
Child terms with annotated genes: protein insertion into mitochondrial inner membrane from matrix (4); cristae formation (5); protein insertion into mitochondrial inner membrane (7); mitochondrial inner membrane fusion (1)
Aspect: biological process
Evidence codes: IBA biological aspect of ancestor; ISS sequence or structural similarity

Genes annotated directly (2):
- cibar1 (CBY1 interacting BAR domain containing 1): involved in, ISS
- letm1 (leucine zipper and EF-hand containing transmembrane protein 1): involved in, ISS

Genes annotated directly: involved in, IBA (4):
chchd6a, chchd6b, tafazzin, tmem11

Further genes annotated to more specific terms (16):
- oxa1l (OXA1L mitochondrial inner membrane protein)
- timm22 (translocase of inner mitochondrial membrane 22 homolog (yeast))
- opa1 (OPA1 mitochondrial dynamin like GTPase)
- agk (acylglycerol kinase)
- timm9 (translocase of inner mitochondrial membrane 9 homolog)
- dnajc11b (DnaJ heat shock protein family (Hsp40) member C11b)
- uqcc3 (ubiquinol-cytochrome c reductase complex assembly factor 3)
- timm23a (translocase of inner mitochondrial membrane 23 homolog a (yeast))
- timm10 (translocase of inner mitochondrial membrane 10 homolog (yeast))
- romo1 (reactive oxygen species modulator 1)
- cox18 (cytochrome c oxidase assembly factor COX18)
- bcs1l (BCS1 ubiquinol-cytochrome c reductase complex chaperone)
- si:dkey-82o10.4 (si:dkey-82o10.4)
- timm13 (translocase of inner mitochondrial membrane 13 homolog (yeast))
- micos13 (mitochondrial contact site and cristae organizing system subunit 13)
- apooa (apolipoprotein O, a)
